GO term: succinate transport
Species: Mus musculus
Database: Gene Ontology annotations
Description: The directed movement of succinate, the dianion of ethane dicarboxylic acid, into, out of or within a cell, or between cells, by means of some agent such as a transporter or pore.
Identifier: GO:0015744
Parent terms: is a C4-dicarboxylate transport
Child terms with annotated genes: succinate transmembrane transport (6)
Aspect: biological process
Evidence codes: IBA biological aspect of ancestor; IDA direct assay; IEA electronic annotation; ISO sequence orthology

Genes annotated directly (2):
- Slc13a3 (solute carrier family 13 (sodium-dependent dicarboxylate transporter), member 3): involved in, ISO
- Slc13a5 (solute carrier family 13 (sodium-dependent citrate transporter), member 5): acts upstream of or within, IDA PMID:14656221 | involved in, IDA PMID:26324167; IBA; ISO; IEA

Further genes annotated to more specific terms (4):
- Slc25a10 (solute carrier family 25 (mitochondrial carrier, dicarboxylate transporter), member 10)
- Slc25a1 (solute carrier family 25 (mitochondrial carrier, citrate transporter), member 1)
- Slc16a1 (solute carrier family 16 (monocarboxylic acid transporters), member 1)
- Slc13a2 (solute carrier family 13 (sodium-dependent dicarboxylate transporter), member 2)
